Organism: Homo sapiens
Source: Harmonizome dataset HuBMAP ASCT+B Augmented with RNA-seq Coexpression
Set type: cell type
Association: gene-cell type associations from curated genetic association studies
Measurement: association by various assays and literature curation

Genes (10):
- FOXI1 (forkhead box I1)
- CDH1 (cadherin 1)
- FXYD3 (FXYD domain containing ion transport regulator 3)
- CFTR (CF transmembrane conductance regulator)
- BSND (barttin CLCNK type accessory subunit beta)
- ELF3 (E74 like ETS transcription factor 3)
- ASCL3 (achaete-scute family bHLH transcription factor 3)
- TSPAN1 (tetraspanin 1)
- CLCNKB (chloride voltage-gated channel Kb)
- EPCAM (epithelial cell adhesion molecule)

Gene set: Extrapulmonary bronchus_CT1_pulmonary ionocyte
